Oligospermia
Homo sapiens, Comparative Toxicogenomics Database

Identifier: MESH:D009845

Marker or mechanism genes (12):
- BRWD1 (bromodomain and WD repeat domain containing 1): PMID 18353305
- BSCL2 (BSCL2 lipid droplet biogenesis associated, seipin): PMID 26181198
- CDC14A (cell division cycle 14A): PMID 29293958
- DICER1 (dicer 1, ribonuclease III): PMID 22381205
- ESR1 (estrogen receptor 1): PMID 20833731
- FSHB (follicle stimulating hormone subunit beta): PMID 4607150
- NOS3 (nitric oxide synthase 3): PMID 29983398
- NR0B1 (nuclear receptor subfamily 0 group B member 1): PMID 23384712
- PIWIL3 (piwi like RNA-mediated gene silencing 3): PMID 20940137
- PIWIL4 (piwi like RNA-mediated gene silencing 4): PMID 20940137
- TERT (telomerase reverse transcriptase): PMID 37579952
- TPCN1 (two pore segment channel 1): PMID 24451262

Therapeutic target genes (2):
- CGA (glycoprotein hormones, alpha polypeptide): PMID 16483355
- YTHDC2 (YTH N6-methyladenosine RNA binding protein C2): PMID 34822792
